abnormal oxidative phosphorylation
Mus musculus, Mouse Genome Informatics, Mammalian Phenotype annotations of single-gene genotypes

any anomaly in the process of phosphorylation of ADP to ATP that accompanies the oxidation of a metabolite through the operation of the respiratory chain; oxidation of compounds establishes a proton gradient across the membrane, providing the energy for ATP synthesis

Identifier: MP:0010959
Parent terms: is a abnormal mitochondrial physiology
Child terms with annotated genes: abnormal mitochondrial ATP synthesis coupled electron transport (57)

Genes whose perturbation gives this phenotype (31):
- 4930590J08Rik (RIKEN cDNA 4930590J08 gene): 4930590J08Rik<em1Qsh>/4930590J08Rik<em1Qsh> PMID:36331537
- Abcg2 (ATP binding cassette subfamily G member 2 (Junior blood group)): Abcg2<tm1.1Ssf>/Abcg2<tm1.1Ssf> PMID:23954234
- Angel2 (angel homolog 2): Angel2<em1Gpt>/Angel2<em1Gpt> PMID:36180430
- Atpaf1 (ATP synthase mitochondrial F1 complex assembly factor 1): Atpaf1<em1Cya>/Atpaf1<em1Cya> PMID:34375736
- Birc5 (baculoviral IAP repeat-containing 5): Birc5<tm1Emc>/Birc5<+> PMID:12145814
- Bud23 (BUD23, rRNA methyltransferase and ribosome maturation factor): Bud23<em1Asil>/Bud23<+> PMID:31939735
- Cdk5rap1 (CDK5 regulatory subunit associated protein 1): Cdk5rap1<tm1.2Tomik>/Cdk5rap1<tm1.2Tomik> PMID:25738458
- Coq6 (coenzyme Q6 monooxygenase): Coq6<em1Shcm>/Coq6<em1Shcm> PMID:39496954
- Cox7a2l (cytochrome c oxidase subunit 7A2 like): Cox7a2l<Gt(OST241316)Lex>/Cox7a2l<Gt(OST241316)Lex> PMID:23857330
- Cyct (cytochrome c, testis): Cyct<tm1Jlm>/Cyct<tm1Jlm> PMID:12101247
- Fbxl4 (F-box and leucine-rich repeat protein 4): Fbxl4<tm1.2Lrsn>/Fbxl4<tm1.2Lrsn> PMID:32525278
- Hacd2 (3-hydroxyacyl-CoA dehydratase 2): Hacd2<tm1a(EUCOMM)Hmgu>/Hacd2<tm1a(EUCOMM)Hmgu> PMID:36693621; Hacd2<tm1b(EUCOMM)Hmgu>/Hacd2<tm1b(EUCOMM)Hmgu> PMID:36693621
- Hoxa11os (homeobox A11, opposite strand): Hoxa11os<em1Kaf>/Hoxa11os<em1Kaf> PMID:37494932
- Ido1 (indoleamine 2,3-dioxygenase 1): Ido1<tm1Alm>/Ido1<tm1Alm> PMID:30478397
- Immt (inner membrane protein, mitochondrial): Immt<Gt(AW0256)Wtsi>/Immt<+> PMID:36974636
- Lacc1 (laccase domain containing 1): Lacc1<tm1a(KOMP)Wtsi>/Lacc1<tm1a(KOMP)Wtsi> PMID:27478939
- Mtln (mitoregulin): Mtln<em1Rlbd>/Mtln<em1Rlbd> PMID:29949756
- Npl (N-acetylneuraminate pyruvate lyase): Npl<em1Avps>/Npl<em1Avps> PMID:37390204; Npl<em2Avps>/Npl<em2Avps> PMID:37390204
- Pabpn1 (poly(A) binding protein, nuclear 1): Pabpn1<tm1.2Gpvl>/Pabpn1<+> PMID:28575395; Pabpn1<tm2.2Gpvl>/Pabpn1<+> PMID:28575395
- Polg (polymerase (DNA directed), gamma): Polg<tm1Jiha>/Polg<tm1Jiha> PMID:23418460; Polg<tm1Jiha>/Polg<+> PMID:23418460
- Ptcd1 (pentatricopeptide repeat domain 1): Ptcd1<tm1(KOMP)Vlcg>/Ptcd1<+> PMID:28835921
- Qprt (quinolinate phosphoribosyltransferase): Qprt<Gt(OST337946)Lex>/Qprt<Gt(OST337946)Lex> PMID:30478397
- Rpl13a (ribosomal protein L13A): Rpl13a<tm1.1Jesc>/Rpl13a<tm1.1Jesc> PMID:27820699
- Serac1 (serine active site containing 1): Serac1<em1Bcgen>/Serac1<em1Bcgen> PMID:35235340
- Slc25a28 (solute carrier family 25, member 28): Slc25a28<tm1.2Dwrd>/Slc25a28<tm1.2Dwrd> PMID:32518166
- Stim1 (stromal interaction molecule 1): Stim1<tm3Ics>/Stim1<+> PMID:34359900
- Sucla2 (succinate-Coenzyme A ligase, ADP-forming, beta subunit): Sucla2<Gt(IST10208H1)Tigm>/Sucla2<+> PMID:27496549
- Tmem70 (transmembrane protein 70): Tmem70<tm1a(KOMP)Wtsi>/Tmem70<tm1a(KOMP)Wtsi> PMID:28173120
- Trap1 (TNF receptor-associated protein 1): Trap1<Gt(E150H04)Wrst>/Trap1<Gt(E150H04)Wrst> PMID:25088416
- Trp53inp1 (transformation related protein 53 inducible nuclear protein 1): Trp53inp1<tm1Acar>/Trp53inp1<tm1Acar> PMID:25828351
- Tusc2 (tumor suppressor 2, mitochondrial calcium regulator): Tusc2<tm1Avi>/Tusc2<tm1Avi> PMID:28351997

Further genes annotated to more specific terms (51):
Afg3l2, Camkmt, Chchd4, Cisd1, Coq9, Cox17, Dguok, Dnajc15, Dnm1l, Fmc1, Gamt, Hspd1, Ide, Kcna1, Lclat1, Lmna, Mff, Mrpl22, Mrpl3, Mrpl44, Mrps12, Mrps18c, Mrps22, Mrps34, mt-Co1,
mt-Nd6, Mterf2, Mtfr1, Mtg1, Ndufaf2, Ndufs4, Noa1, Pdss2, Pink1, Pon3, Prdx5, Prss55, Ptcd2, Sco2, Slc16a13, Slc25a48, Tfam, Tgm2, Thra, Tk2, Tmprss12, Tppp2, Tspo, Ucp3, Wdr45,
Zfp106
